Klf2 (Kruppel-like transcription factor 2 (lung))
Mus musculus, TFLink, small- and large-scale evidence

Targets (4):
- Reln (reelin)
- Pparg (peroxisome proliferator activated receptor gamma)
- Sell (selectin, lymphocyte)
- Thbd (thrombomodulin)
